Transcription factor: FOXD2 (forkhead box D2)
Species: Homo sapiens
Database: ChEA3 tissue library, all tissues
Content: genes co-expressed with the factor in samples of this tissue

Co-expressed genes (300):
CTD-2062F14.2, RP5-928E24.4, RP11-24B13.2, RP11-484L7.1, IBA57, RNF122, SLC60A2P1, FEM1A, SRGAP1, RP11-154D6.2, RP11-628J14.1, NUBPL, CFAP251, NTNG1, TTL, PPARG, HTATSF1P1, COG8, RP11-324H7.1, NOG, RP11-329N22.2, GCM1, RP11-179A10.2, HMGN1P14, ATF6,
ZNF493, ZNF688, EEF1A1P31, HNRNPA1P40, ARHGEF10, LPIN3, RP11-354K4.1, BPNT1, SYT12, RPS6KB2, RP11-358L22.2, PDZD7, LYPD4, NABP1, MFN1, VDAC1P8, RPS3AP46, RP11-93O17.2, PLAG1, GSTO2, EEF2KMT, RPS6P21, SPATA4, GANC, MARCKSL1P2,
GBP1P1, FAHD1, KLHL34, C10orf67, SNRPGP15, SPATA17, ANP32D, SALL4, ZNF385A, DNAJB5P1, GJD2, GPR35, LIPH, MEMO1, RP11-290O12.1, RPL27AP5, MOGAT3, CICP27, FAM86GP, SHOX, TXN2, VRK3, RAB12, RP11-212P7.1, RP11-247I13.3,
EMX2, RHOXF2B, SNRPGP10, CNR2, AC007618.3, CSF2RA, CTD-2521M24.4, MMAB, PCDHB1, KXD1, OSBPL6, RP11-713H12.1, RP11-503N18.5, CPEB1, AC004386.4, LPAR3, SULT1A1, AC091493.1, KRTAP5-4, NOVA2, HOXA5, RPSAP21, SIX3, ZNF430, RHD,
CCNI2, RGS16, ARK2C, CRB1, EEF1A1P26, MYO15A, APOBEC3D, AC091304.1, CTD-2031P19.4, RPL41P5, COA8, AC005480.1, BTBD7P1, COMMD4, RP11-331N16.1, RP11-38O23.4, ZNF414, MIX23, AC005262.4, MTHFD2P1, STPG1, PITX1, CDKL1, NEUROD2, AC090958.1,
Z97634.3, RP4-583P15.14, RP5-1174J21.2, RP11-334E6.2, RP11-292B8.2, ZNF578, LRRC7, CHST5, SLC25A45, LRRC69, SLC25A48, CTC-543D15.1, RRN3P3, ABCB10P3, RPL21P131, MYO3B, ARID3A, ZNF557, FGF8, RPS15AP12, RPL21P120, AC008686.1, FLCN, LRRC37A, NCK2,
SYT14, MAS1, PTGR3, FKBP9P1, NDUFV3, SLITRK2, RPSAP48, NPAP1P2, PCNX2, RPS6KA6, AC069154.4, MARVELD2, BACH2, RPL13P4, HDHD3, SCLY, RPL4P1, RP3-476K8.4, RP11-392P7.1, RPS14P4, SENP5, CHST6, ZC3H8, UBTFL11, SCYL3,
LASP1NB, PTGIR, GPLD1, ZNF547, ZSCAN5A, YIPF4, FANCD2, CTD-2062A1.2, AC017035.2, RP4-799P18.5, GMFB, SCIN, LRTM1, PIGB, RP11-275I14.2, ZNF500, EIF1AXP1, AC006509.7, NDUFB9P2, ASH1L, UBTFL8, NOCT, ATAD3C, KCNJ3, RP11-151H2.3,
LIN52, RILPL1, MTND4P13, MIXL1, ZNF345, ACAP2, TMEM68, ALG14, RSKR, CTD-2299E8.1, THRB, ABC7-42418200C9.1, ZNF835, RPL5P17, RAD17P1, NEK8, PPIL6, RPS6P16, FIS1, RBM22P2, RP5-994D16.11, PDGFA, CMB9-22P13.1, ARHGEF26, RPS15P9,
RPLP0P2, KLLN, PPM1N, MTCO1P22, KLHL30, RP3-399J4.2, HS3ST1, AL022237.3, USP27X, PLD5, TFAP4, PGBD4, STK31, FPGT-TNNI3K, RPS15AP40, ZNF66, SLITRK5, RP11-44M6.3, ZNG1C, CEP43, RPL30P4, AC104076.2, FAM124A, DHX33, MTND4LP1,
RAC1P5, TMBIM4, GOLGA6L1, RP11-113I24.1, RP11-123C21.2, MTND5P11, AC000367.1, USF1, OR8S1, FTLP1, EXOSC6, PDE11A, RP1-15D7.1, MTCO2P2, RP11-26H16.1, RP11-254G11.1, LIN54, AL513523.1, AL513523.2, HNRNPA1P54, KCTD19, NUS1, LRRC40, NEMF, NRG4,
RPL12P38, SAG, TIMM50, RPL13AP2, GFOD1, YY1, RPL9P18, RP1-34L19.1, BTN3A2, AC008753.3, RPL6P25, FZD5, RPS15AP11, TRIML2, KIAA1210, RP11-461G12.2, RPSAP7, ZNG1E, CRX, ZNHIT1, PLEKHA3, RPL23AP38, SCRG1, CTD-3222D19.2, AC005086.2
